Organism: Homo sapiens
Source: GeneSigDB
Tissue: Stem Cell
Study organism: Human
Platform: affy_U133A
Source paper: PMID 16636670, Table11

Genes (25):
- AC026271.3
- ACOT7 (acyl-CoA thioesterase 7)
- AK4P3 (adenylate kinase 4 pseudogene 3)
- ARHGAP45 (Rho GTPase activating protein 45)
- BNIP3 (BCL2 interacting protein 3)
- CALD1 (caldesmon 1)
- CCNG2 (cyclin G2)
- CXCR4 (C-X-C motif chemokine receptor 4)
- ELF4 (E74 like ETS transcription factor 4)
- FAHD2A (fumarylacetoacetate hydrolase domain containing 2A)
- GLUL (glutamate-ammonia ligase)
- GRB10 (growth factor receptor bound protein 10)
- HNRNPA0 (heterogeneous nuclear ribonucleoprotein A0)
- JUND (JunD proto-oncogene, AP-1 transcription factor subunit)
- KIF20A (kinesin family member 20A)
- MCCC2 (methylcrotonyl-CoA carboxylase subunit 2)
- NAB2 (NGFI-A binding protein 2)
- PTGES (prostaglandin E synthase)
- RIOK3 (RIO kinase 3)
- SMNDC1 (survival motor neuron domain containing 1)
- SNORD14C (small nucleolar RNA, C/D box 14C)
- STC2 (stanniocalcin 2)
- TNIP2 (TNFAIP3 interacting protein 2)
- TRIM8 (tripartite motif containing 8)
- VEGFA (vascular endothelial growth factor A)

Signature: StemCell_Pramoonjago06_25genes
Table 1. List of genes with statistically significant (P<0.01) transcriptional changes in ACC3 cells as the result of Sox4 small interfering RNA knockdown
